Organism: Homo sapiens
Source: TFLink, small-scale evidence

Targets (1):
- IL3 (interleukin 3): inferred by curator [TRRUST]; PMID 8035792, 29087512

Transcription factor: VEZF1 (vascular endothelial zinc finger 1)
